cytoplasmic actin-based contraction involved in cell motility
Gallus gallus, Gene Ontology annotations

The actin filament-based movement by which cytoplasmic actin filaments slide past one another resulting in a contraction that propels the cell from one place to another.

Identifier: GO:0060327
Parent terms: is a actin-mediated cell contraction; part of cell motility
Aspect: biological process
Evidence codes: IEA electronic annotation; ISS sequence or structural similarity

Genes annotated directly (1):
- VIL1 (villin 1): involved in, IEA; ISS
